xenobiotic catabolic process
Gallus gallus, Gene Ontology annotations

The chemical reactions and pathways resulting in the breakdown of a xenobiotic compound, a compound foreign to the organism exposed to it, carried out by individual cells. It may be synthesized by another organism (like ampicilin) or it can be a synthetic chemical.

Identifier: GO:0042178
Synonyms: xenobiotic breakdown; xenobiotic catabolism; xenobiotic degradation
Parent terms: is a xenobiotic metabolic process; is a catabolic process
Child terms with annotated genes: phenylacetate catabolic process (1)
Aspect: biological process
Evidence codes: IBA biological aspect of ancestor; IEA electronic annotation

Genes annotated directly: involved in, IEA (7):
- GSTM2 (glutathione S-transferase mu 2 (muscle))
- DPYD (dihydropyrimidine dehydrogenase)
- NUDT15 (nudix hydrolase 15)
- UPP2 (uridine phosphorylase 2)
- LOC107050492 (glutathione S-transferase 2-like)
- GSTO2 (glutathione S-transferase omega 2)
- PRKCE (protein kinase C epsilon)

Genes annotated directly: involved in, IBA (4):
CYP1A2, CYP1A1, CYP1B1, CYP1C1

Further genes annotated to more specific terms (1):
- ACAA1 (acetyl-CoA acyltransferase 1)
